Moyamoya Disease 5
Rattus norvegicus, Rat Genome Database disease ontology annotations

Identifier: DOID:9001444
Synonyms: MYMY5
Parent terms: is a Moyamoya disease
Evidence codes: ISO sequence orthology

Genes annotated directly (1):
- Acta2 (actin alpha 2, smooth muscle): ISO from OMIM; ISO from ClinVar PMID:15138499
